Transcription factor: ATF1 (activating transcription factor 1)
Species: Homo sapiens
Database: DoRothEA
Confidence scale: A (highest, curated) to E (lowest, predicted from motifs or co-expression)

Confidence A, negative mode of regulation (1):
CCNA1

Confidence A, positive mode of regulation (19):
- SLC20A1 (solute carrier family 20 member 1)
- CIITA (class II major histocompatibility complex transactivator)
- FLT1 (fms related receptor tyrosine kinase 1)
- UGT8 (UDP glycosyltransferase 8)
- TOP2A (DNA topoisomerase II alpha)
- CFTR (CF transmembrane conductance regulator)
- LDHA (lactate dehydrogenase A)
- NTS (neurotensin)
- MAP1LC3B (microtubule associated protein 1 light chain 3 beta)
- CYP11B2 (cytochrome P450 family 11 subfamily B member 2)
- PCSK1 (proprotein convertase subtilisin/kexin type 1)
- TH (tyrosine hydroxylase)
- TGFB2 (transforming growth factor beta 2)
- CYP11B1 (cytochrome P450 family 11 subfamily B member 1)
- CGA (glycoprotein hormones, alpha polypeptide)
- PLAUR (plasminogen activator, urokinase receptor)
- BCL2 (BCL2 apoptosis regulator)
- ERBB2 (erb-b2 receptor tyrosine kinase 2)
- IL10 (interleukin 10)
